Gene set: Gliosis MP:0002183
Species: Mus musculus
Database: Enrichr library MGI Mammalian Phenotype Level 4 2024
Set type: genes associated with a phenotype
Resource: http://www.informatics.jax.org/

Genes (71):
Jam3, Smpd1, Vac14, Ntrk2, Prnp, Cln8, Opa1, Notch3, Scyl1, Htra2, Galc, Zfp106, Bcl2l11, Lbr, Atp13a2, Sp4, Stmn1, Npas4, Lgi1, Myo7a, Dst, Dnajc5, Ccdc85c, Slc33a1, Ccdc39,
Ppargc1a, Ctsf, Plp1, Tinf2, Eif2b5, Inpp5a, Cers1, Atp2b1, Clcn3, Lrp5, THUMPD3-AS1, Ankfy1, Bad, Slc9a6, Abcd2, Aspa, Pdgfb, App, Glb1, Pitrm1, Cntn1, Trib2, Sox10, Vps13a, Bmi1,
Sh3pxd2b, Acbd5, Cln3, Ndufs4, Bid, Il6, Aff1, Eef1a2, Afg3l2, Gfap, Pi4k2a, Cnp, Sparcl1, Vcp, Coq9, Inpp4a, Stam, Tor1a, Adamts4, Gnat2, Htt
